Mpcs, Pancreas
Mus musculus, singleCellBase

Papers: Comprehensive single cell mRNA profiling reveals a detailed roadmap for pancreatic endocrinogenesis
Tissue: Pancreas

Markers, PMID 31160421 (1):
- Dlk1 (delta like non-canonical Notch ligand 1)
